Transcription factor: ZNF81 (zinc finger protein 81)
Species: Homo sapiens
Database: ChEA3 tissue library, urinary
Content: genes co-expressed with the factor in samples of this tissue

Co-expressed genes (300):
MGA, CEP192, MON2, NF1, MCM9, THADA, CLASP2, RAD51B, LINS1, ZBTB37, VPS13B, SMG1, ERCC6, SMG1P3, OMG, BIRC6, FBXL4, PUS7L, TIGD1, ZNF708, ZNF75D, KMT2C, VPS8, USP15, ZNF460,
SPG11, LCOR, ALMS1, ZFYVE26, HEATR5B, ZNF484, ZNF780A, RP11-705C15.2, ZNF107, ZNF680, VPS13C, USP34, ZNF736, ZNF417, ZNF586, UBR2, SMG1P1, ICE2, VPS13D, DDHD1, POU5F2, HELZ, REV3L, NHLRC2, DENND4A,
PFN1P2, PGAP1, GDAP2, FAM185A, GS1-124K5.2, ZNF623, B4GALNT2, BCAS3, LONP2, SPICE1, TET2, BPTF, ZNF587B, ARID2, ZNF254, ZNF292, ZNF562, ZNF407, WDR7, ATAD2B, MRTFB, AQR, RP11-631M21.7, DDX18P5, RP11-124L9.1,
GPATCH2L, LIMD1, RP11-274B21.1, ZMYM2, ZNF37BP, SCAF11, ASH1L, RP11-1023L17.1, ZNF780B, ATR, ZDHHC21, RABGAP1L, SHPRH, ZNF235, PARP8, SZT2, RELCH, DLEU1, UGGT2, TAS2R30, DOP1A, ERVW-1, ZNF507, CPLANE1, RGPD8,
USP45, RICTOR, VWA8, RP11-177N22.2, SMCHD1, MYCBP2, HNRNPRP1, RP11-420A21.1, FARP2, ZNF280D, BRWD3, PSMD10P1, RP11-474L11.5, CHD9, ALG13, ZNF37A, AKAP11, DGKH, LPP, SLX4IP, ATF7IP, ERCC6L2, RP11-453N18.1, REL, LCLAT1,
PCNX1, ZNF561, ZNF799, DCLRE1C, RP11-75A9.3, FNTA, TAS2R13, ARID1B, SPIDR, COX5BP3, LNPEP, POC1B, DICER1, FRK, CTD-2566J3.2, FSIP2, MCTP2, ZNF808, ZNF652, CEP350, TYRO3P, AC002543.2, ZNF776, PIKFYVE, MCC,
NOPCHAP1, ZNF846, SMG1P4, ATG2B, POFUT3, TASOR, SNX13, ZNF611, RP11-176H8.1, RP11-160A9.3, RUFY2, DGKE, RP11-351O1.4, ZNF100, ZNF224, ZZEF1, FRYL, ZNF493, ZNF440, EXOC6B, STXBP5, ZBTB40, ADGB, DDI2, RAB11FIP1P1,
INTS6, PIK3C3, BLTP1, ASXL2, TOGARAM1, CCDC7, CCSER1, SIDT1, RANBP17, ZNF264, SPDYE16, GS1-165B14.2, RP1-315G1.1, ADAM32, INTU, SFT2D2, BRAF, TULP4, ZNF451, TMEM181, USP31, EFCAB3, AP004289.1, PRR14L, UBN2,
METTL8, TPM3P9, SLF2, ATM, PROX2, CRYBG3, RP5-1049G16.4, HACE1, ZFP14, RP11-5N19.3, DDX18P1, SPATA31G1, ZNF621, ZFYVE16, CSPG4P12, BMP2KL, ZNF41, ZNF252P, CYB5R4, BNIP3P42, MBD5, TAOK1, ZNF321P, SPDYE10, PSD3,
TAS2R64P, MCPH1, GAPDHP42, CLDN20, NPAT, RP11-632K20.7, ZNF790, ZNF546, ZNF772, APOL4, NPEPPS, RNF169, ATP9B, RP11-74D7.1, RPL31P58, CCDC144BP, ANKMY1, ZFX, PPIP5K2, RP11-22B10.3, TATDN2P2, MLH3, TBCK, SRP72P2, LRRC37A2,
CCDC90B, KPNA5, ZNF75BP, ZNF160, CTD-2062A1.2, LRRC37A3, DST, FSBP, NUFIP2, FAM135A, RP11-477E3.2, ESR2, AC083875.2, ZNF207, ODF2L, ZNF236, TRIM13, AVL9, USP33, CYP3A5, ZNF782, RC3H1, PLEKHM3, NOTCH2NLA, KRR1P1,
ZNF91, AGO4, KARS1P1, MKLN1, MED13L, CRACR2A, SCART1, CCDC125, ZNF480, RP11-393I2.2, USF3, TBC1D32, ARL17B, ARAP2, ELK4, ZSCAN23, RP11-124L9.2, FAM228B, KANSL1, ZNF429, ARFGEF3, ZNF33A, PRELID2, BNIP3P25, CYP19A1
